Curated gene-disease associations, DisGeNET
Organism: Homo sapiens

RETINITIS PIGMENTOSA 49: CNGA1
RETINITIS PIGMENTOSA 51: TTC8
RETINITIS PIGMENTOSA 54: PCARE
RETINITIS PIGMENTOSA 55: ARL6
RETINITIS PIGMENTOSA 56: IMPG2
RETINITIS PIGMENTOSA 57: PDE6G
RETINITIS PIGMENTOSA 58: ZNF513
RETINITIS PIGMENTOSA 59: DHDDS
RETINITIS PIGMENTOSA 60: PRPF6
RETINITIS PIGMENTOSA 61: CLRN1
RETINITIS PIGMENTOSA 62: MAK
RETINITIS PIGMENTOSA 66: RBP3
RETINITIS PIGMENTOSA 67: NEK2
RETINITIS PIGMENTOSA 68: SLC7A14
RETINITIS PIGMENTOSA 69: KIZ
RETINITIS PIGMENTOSA 70: PRPF4
RETINITIS PIGMENTOSA 71: IFT172
RETINITIS PIGMENTOSA 72: ZNF408
RETINITIS PIGMENTOSA 73: HGSNAT
RETINITIS PIGMENTOSA 74: BBS2
RETINITIS PIGMENTOSA 75: AGBL5
RETINITIS PIGMENTOSA 76: POMGNT1
RETINITIS PIGMENTOSA 77: REEP6
RETINITIS PIGMENTOSA 78: ARHGEF18
RETINITIS PIGMENTOSA 79: HK1
RETINITIS PIGMENTOSA 80: IFT140
RETINITIS PIGMENTOSA 81: IFT43
RETINITIS PIGMENTOSA 82 WITH OR WITHOUT SITUS INVERSUS: ARL2BP
RETINITIS PIGMENTOSA 83: ARL3
RETINITIS PIGMENTOSA 84: DHX38
RETINITIS PIGMENTOSA 9: RP9
RETINITIS PIGMENTOSA AND ERYTHROCYTIC MICROCYTOSIS: TRNT1
RETINITIS PIGMENTOSA, CONCENTRIC (disorder): BEST1
RETINITIS PIGMENTOSA, JUVENILE, LRAT-RELATED: LRAT
RETINOSCHISIS 1, X-LINKED, JUVENILE: RS1
REVESZ SYNDROME (disorder): TINF2
RHABDOID TUMOR PREDISPOSITION SYNDROME 1 (disorder): SMARCB1
RHEGMATOGENOUS RETINAL DETACHMENT, AUTOSOMAL DOMINANT: COL2A1
RHIZOMELIC CHONDRODYSPLASIA PUNCTATA, TYPE 1: PEX7
RHIZOMELIC CHONDRODYSPLASIA PUNCTATA, TYPE 5: PEX5
